# BT-483

Organism: Homo sapiens
Source: Harmonizome dataset Sanger Dependency Map Cancer Cell Line Proteomics
Set type: cell line
Association: gene-cell line associations by differential expression of genes across cell lines
Measurement: protein expression by mass spectrometry

cell line derived from Breast Carcinoma Tumour (Cell Model Passports, SIDM00892)

Higher abundance (98):
- ABAT (4-aminobutyrate aminotransferase)
- ABHD11 (abhydrolase domain containing 11)
- ACADSB (acyl-CoA dehydrogenase short/branched chain)
- ACOX3 (acyl-CoA oxidase 3, pristanoyl)
- ACSS1 (acyl-CoA synthetase short chain family member 1)
- AKAP12 (A-kinase anchoring protein 12)
- ALDH4A1 (aldehyde dehydrogenase 4 family member A1)
- ALDH6A1 (aldehyde dehydrogenase 6 family member A1)
- ANKHD1 (ankyrin repeat and KH domain containing 1)
- ARSA (arylsulfatase A)
- ASAH1 (N-acylsphingosine amidohydrolase 1)
- ASMTL (acetylserotonin O-methyltransferase like)
- AVIL (advillin)
- BCAT2 (branched chain amino acid transaminase 2)
- BDH1 (3-hydroxybutyrate dehydrogenase 1)
- BPHL (biphenyl hydrolase like)
- BRD1 (bromodomain containing 1)
- C8orf82 (chromosome 8 open reading frame 82)
- CAMLG (calcium modulating ligand)
- CEP55 (centrosomal protein 55)
- CERS2 (ceramide synthase 2)
- COX7A2L (cytochrome c oxidase subunit 7A2 like)
- CPT2 (carnitine palmitoyltransferase 2)
- CTSD (cathepsin D)
- CYB5R1 (cytochrome b5 reductase 1)
- CYC1 (cytochrome c1)
- DARS2 (aspartyl-tRNA synthetase 2, mitochondrial)
- DHTKD1 (dehydrogenase E1 and transketolase domain containing 1)
- DIABLO (diablo IAP-binding mitochondrial protein)
- DNAJC19 (DnaJ heat shock protein family (Hsp40) member C19)
- ERGIC1 (endoplasmic reticulum-golgi intermediate compartment 1)
- ERLIN2 (ER lipid raft associated 2)
- FOXL2 (forkhead box L2)
- GUK1 (guanylate kinase 1)
- HADH (hydroxyacyl-CoA dehydrogenase)
- HARS2 (histidyl-tRNA synthetase 2, mitochondrial)
- HMGCL (3-hydroxy-3-methylglutaryl-CoA lyase)
- IARS2 (isoleucyl-tRNA synthetase 2, mitochondrial)
- IDH2 (isocitrate dehydrogenase (NADP(+)) 2)
- IGHVII-60-1 (immunoglobulin heavy variable (II)-60-1 (pseudogene))
- IVD (isovaleryl-CoA dehydrogenase)
- KEAP1 (kelch like ECH associated protein 1)
- KRT75 (keratin 75)
- KRT79 (keratin 79)
- KTN1 (kinectin 1)
- LANCL2 (LanC like glutathione S-transferase 2)
- LOC105374691
- LZIC (leucine zipper and CTNNBIP1 domain containing)
- LZTFL1 (leucine zipper transcription factor like 1)
- MAN2C1 (mannosidase alpha class 2C member 1)
- MCCC1 (methylcrotonyl-CoA carboxylase subunit 1)
- MCCC2 (methylcrotonyl-CoA carboxylase subunit 2)
- MMS19 (MMS19 cytosolic iron-sulfur assembly component)
- MRPL57 (mitochondrial ribosomal protein L57)
- NCOR1 (nuclear receptor corepressor 1)
- NME3 (NME/NM23 nucleoside diphosphate kinase 3)
- NUBPL (NUBP iron-sulfur cluster assembly factor, mitochondrial)
- NUCLEOLINP2 (nucleolin pseudogene 2)
- PAM16 (presequence translocase associated motor 16)
- PC (pyruvate carboxylase)
- PCCB (propionyl-CoA carboxylase subunit beta)
- PEX11B (peroxisomal biogenesis factor 11 beta)
- PGAM5 (PGAM family member 5, mitochondrial serine/threonine protein phosphatase)
- PLCB3 (phospholipase C beta 3)
- PLGRKT (plasminogen receptor with a C-terminal lysine)
- PMPCB (peptidase, mitochondrial processing subunit beta)
- PPA2 (inorganic pyrophosphatase 2)
- PPOX (protoporphyrinogen oxidase)
- RABGEF1 (RAB guanine nucleotide exchange factor 1)
- REEP6 (receptor accessory protein 6)
- REXO4 (RNA exonuclease 4)
- RHOT2 (ras homolog family member T2)
- RMDN1 (regulator of microtubule dynamics 1)
- RMND1 (required for meiotic nuclear division 1 homolog)
- SCO2 (synthesis of cytochrome C oxidase 2)
- SDR39U1 (short chain dehydrogenase/reductase family 39U member 1)
- SKIC3 (SKI3 subunit of superkiller complex)
- SLC25A10 (solute carrier family 25 member 10)
- SNX33 (sorting nexin 33)
- SPEN (spen family transcriptional repressor)
- THEM6 (thioesterase superfamily member 6)
- TIMM22 (translocase of inner mitochondrial membrane 22)
- TIMM9 (translocase of inner mitochondrial membrane 9)
- TIPRL (TOR signaling pathway regulator)
- TMED3 (transmembrane p24 trafficking protein 3)
- TOR2A (torsin family 2 member A)
- TRMT10C (tRNA methyltransferase 10C, mitochondrial RNase P subunit)
- TRPS1 (transcriptional repressor GATA binding 1)
- TTN (titin)
- TXNRD2 (thioredoxin reductase 2)
- UQCC1 (ubiquinol-cytochrome c reductase complex assembly factor 1)
- UQCRQ (ubiquinol-cytochrome c reductase complex III subunit VII)
- VDAC1 (voltage dependent anion channel 1)
- VDAC3 (voltage dependent anion channel 3)
- VPS52 (VPS52 subunit of GARP complex)
- VTI1B (vesicle transport through interaction with t-SNAREs 1B)
- VWA8 (von Willebrand factor A domain containing 8)
- ZNF598 (zinc finger protein 598, E3 ubiquitin ligase)

Lower abundance (99):
- ARFGAP2 (ARF GTPase activating protein 2)
- ARL6IP4 (ARF like GTPase 6 interacting protein 4)
- ARL6IP6 (ARF like GTPase 6 interacting protein 6)
- BCL7C (BAF chromatin remodeling complex subunit BCL7C)
- BYSL (bystin like)
- BZW2 (basic leucine zipper and W2 domains 2)
- C19orf53 (chromosome 19 open reading frame 53)
- CAP1 (cyclase associated actin cytoskeleton regulatory protein 1)
- CCT2 (chaperonin containing TCP1 subunit 2)
- CCT3 (chaperonin containing TCP1 subunit 3)
- CCT4 (chaperonin containing TCP1 subunit 4)
- CCT5 (chaperonin containing TCP1 subunit 5)
- CCT6A (chaperonin containing TCP1 subunit 6A)
- CCT6B (chaperonin containing TCP1 subunit 6B)
- CCT7 (chaperonin containing TCP1 subunit 7)
- CCT8 (chaperonin containing TCP1 subunit 8)
- CHAF1B (chromatin assembly factor 1 subunit B)
- CIAPIN1 (cytokine induced apoptosis inhibitor 1)
- CNN2 (calponin 2)
- DNM1L (dynamin 1L)
- EEF2 (eukaryotic translation elongation factor 2)
- EIF2B4 (eukaryotic translation initiation factor 2B subunit delta)
- EIF3F (eukaryotic translation initiation factor 3 subunit F)
- EIF3I (eukaryotic translation initiation factor 3 subunit I)
- EIF3K (eukaryotic translation initiation factor 3 subunit K)
- EIF3M (eukaryotic translation initiation factor 3 subunit M)
- EIF4G2 (eukaryotic translation initiation factor 4 gamma 2)
- EIF5 (eukaryotic translation initiation factor 5)
- EIF5B (eukaryotic translation initiation factor 5B)
- EIF6 (eukaryotic translation initiation factor 6)
- FNBP4 (formin binding protein 4)
- FSAF1 (40S small subunit processome assembly factor 1)
- GART (phosphoribosylglycinamide formyltransferase, phosphoribosylglycinamide synthetase, phosphoribosylaminoimidazole synthetase)
- HAS1 (hyaluronan synthase 1)
- ILKAP (ILK associated serine/threonine phosphatase)
- INPPL1 (inositol polyphosphate phosphatase like 1)
- KAT8 (lysine acetyltransferase 8)
- KPNB1 (karyopherin subunit beta 1)
- KRABD3 (KRAB domain containing 3)
- LDLR (low density lipoprotein receptor)
- LUC7L (LUC7 like)
- MAD2L1 (mitotic arrest deficient 2 like 1)
- MARK2 (microtubule affinity regulating kinase 2)
- NAA50 (N-alpha-acetyltransferase 50, NatE catalytic subunit)
- NSMCE4A (NSE4A component of SMC5/6 complex)
- NTMT1 (N-terminal Xaa-Pro-Lys N-methyltransferase 1)
- NUP214 (nucleoporin 214)
- NUP50 (nucleoporin 50)
- NUP62 (nucleoporin 62)
- OLA1 (Obg like ATPase 1)
- PEF1 (penta-EF-hand domain containing 1)
- PLAA (phospholipase A2 activating protein)
- POLE4 (DNA polymerase epsilon 4, accessory subunit)
- PREP (prolyl endopeptidase)
- PRKACB (protein kinase cAMP-activated catalytic subunit beta)
- RANGAP1 (Ran GTPase activating protein 1)
- RPAP1 (RNA polymerase II associated protein 1)
- RPL11 (ribosomal protein L11)
- RPL12 (ribosomal protein L12)
- RPL13 (ribosomal protein L13)
- RPL24 (ribosomal protein L24)
- RPL26 (ribosomal protein L26)
- RPL38 (ribosomal protein L38)
- RPL9 (ribosomal protein L9)
- RPLP0 (ribosomal protein lateral stalk subunit P0)
- RPS10 (ribosomal protein S10)
- RPS14 (ribosomal protein S14)
- RPS17 (ribosomal protein S17)
- RPS18 (ribosomal protein S18)
- RPS19 (ribosomal protein S19)
- RPS20 (ribosomal protein S20)
- RPS23 (ribosomal protein S23)
- RPS25 (ribosomal protein S25)
- RPS29 (ribosomal protein S29)
- RPS3A (ribosomal protein S3A)
- RPS5 (ribosomal protein S5)
- RPS7 (ribosomal protein S7)
- SART1 (spliceosome associated factor 1, recruiter of U4/U6.U5 tri-snRNP)
- SCML2 (Scm polycomb group protein like 2)
- SMC1B (structural maintenance of chromosomes 1B)
- SMC4 (structural maintenance of chromosomes 4)
- SPTBN1 (spectrin beta, non-erythrocytic 1)
- SRBD1 (S1 RNA binding domain 1)
- SUMO1 (small ubiquitin like modifier 1)
- SYAP1 (synapse associated protein 1)
- TCP1 (t-complex 1)
- TFIP11 (tuftelin interacting protein 11)
- TLN1 (talin 1)
- TMEM123 (transmembrane protein 123)
- TRIM56 (tripartite motif containing 56)
- TRMT1 (tRNA methyltransferase 1)
- UBE2G2 (ubiquitin conjugating enzyme E2 G2)
- VPS4B (vacuolar protein sorting 4 homolog B)
- VTA1 (vesicle trafficking 1)
- WBP2 (WW domain binding protein 2)
- WDHD1 (WD repeat and HMG-box DNA binding protein 1)
- WDR70 (WD repeat domain 70)
- XPO1 (exportin 1)
- YWHAH (tyrosine 3-monooxygenase/tryptophan 5-monooxygenase activation protein eta)

Link: https://cellmodelpassports.sanger.ac.uk/passports/SIDM00892
